Organism: Caenorhabditis elegans
Source: WormEnrichr library InterPro Domains 2019
Set type: genes whose proteins contain a domain or belong to a family

Genes (183):
rol-3, bub-1, mek-2, chk-2, wee-1.3, vab-1, let-23, sid-3, dkf-2, lin-18, pkc-2, mapk-15, mrck-1, madd-3, sma-6, strd-1, kin-18, ttbk-6, par-4, max-2, kgb-1, daf-11, kin-15, nekl-2, mpk-1,
gcy-6, gsk-3, pek-1, spe-8, aak-2, unc-51, ddr-1, gcy-19, daf-1, egl-15, rskn-1, ckk-1, nipi-3, gcy-28, air-2, gcy-1, drl-1, pik-1, kin-1, cmk-1, nekl-3, jkk-1, hpk-1, cdkl-1, gcy-17,
zyg-1, ver-3, cdk-7, gcy-13, cdk-9, daf-4, gcy-14, frk-1, wee-1.1, abl-1, rskn-2, let-502, gcy-5, cdk-1, unc-22, akt-2, grk-2, nekl-4, svh-2, gcy-25, dlk-1, cdk-8, cdk-2, pat-4, gcy-7,
sel-5, tpa-1, pak-1, sax-1, pmk-2, zyg-8, kin-16, pak-2, gck-3, old-1, scd-2, gck-1, cam-1, mak-2, src-2, mig-15, mlk-1, dkf-1, gcy-11, egl-4, flr-4, gcy-12, ikke-1, pkc-3, gcy-4,
kin-20, mom-4, ver-2, gcy-2, daf-2, odr-1, unc-43, mnk-1, gcn-2, kin-3, ksr-2, prk-2, lit-1, mak-1, pct-1, lin-45, cst-1, mbk-1, plk-1, gcy-23, gcy-8, pmk-3, gcy-22, jnk-1, cdk-12,
mes-1, csk-1, pkc-1, rsks-1, plk-2, lin-2, mkk-4, gcy-21, cdk-5, cdk-4, pmk-1, aak-1, par-1, ark-1, vrk-1, pdk-1, spe-6, pig-1, ttn-1, sek-1, ire-1, csnk-1, src-1, tlk-1, gcy-9,
gcy-27, ver-4, mek-1, ddr-2, lrk-1, gcy-3, gcy-20, dapk-1, wts-1, gcy-15, wnk-1, pink-1, mbk-2, nsy-1, gcy-18, dyf-5, unc-89, akt-1, sgk-1, nipi-4, sad-1, gcy-29, kin-32, kin-29, cdk-11.1,
plk-3, spk-1, chk-1, grk-1, ksr-1, sma-5, ver-1, kin-19

Gene set: Protein kinase domain
